Ptosis (part 2 of 3)
Homo sapiens, Human Phenotype Ontology gene annotations

The upper eyelid margin is positioned 3 mm or more lower than usual and covers the superior portion of the iris (objective); or, the upper lid margin obscures at least part of the pupil (subjective).

Identifier: HP:0000508
Synonyms: Blepharoptosis; Drooping upper eyelid; Eyelid ptosis; Palpebral ptosis
Parent terms: is a Abnormal eye physiology
Child terms with annotated genes: Bilateral ptosis (75); Horner syndrome (9); Unilateral ptosis (15); Progressive ptosis (7); Congenital ptosis (5)

Genes with this phenotype in their diseases, continued:
- HPGD: hypertrophic osteoarthropathy, primary, autosomal recessive, 1 (OMIM:259100); Pachydermoperiostosis (ORPHA:2796, frequent)
- HRAS: Costello syndrome (ORPHA:3071, very frequent); Costello syndrome (OMIM:218040)
- HS6ST1: Kallmann syndrome (ORPHA:478, occasional)
- HSPG2 (heparan sulfate proteoglycan 2): Schwartz-Jampel syndrome type 1 (OMIM:255800); Schwartz-Jampel syndrome (ORPHA:800, frequent)
- HUWE1: intellectual developmental disorder, X-linked, syndromic, Turner type (OMIM:309590)
- HYAL2: Muggenthaler-Chowdhury-Chioza syndrome (OMIM:621063, 2/7)
- HYLS1: Isolated Joubert syndrome (ORPHA:475, occasional)
- IARS2: Leigh syndrome (ORPHA:506, occasional); cataract-growth hormone deficiency-sensory neuropathy-sensorineural hearing loss-skeletal dysplasia syndrome (OMIM:616007)
- IDS: mucopolysaccharidosis type 2 (OMIM:309900)
- IER3IP1 (immediate early response 3 interacting protein 1): microcephaly, epilepsy, and diabetes syndrome 1 (OMIM:614231)
- IFIH1: Aicardi-Goutières syndrome (ORPHA:51, occasional); Singleton-Merten syndrome 1 (OMIM:182250, 7/7)
- IFT74 (intraflagellar transport 74): Isolated Joubert syndrome (ORPHA:475, occasional)
- IGF1: Growth delay due to insulin-like growth factor type 1 deficiency (ORPHA:73272, occasional); growth delay due to insulin-like growth factor type 1 deficiency (OMIM:608747, 1/1)
- IL17RD: Kallmann syndrome (ORPHA:478, occasional)
- INPP5E: Joubert syndrome with ocular anomaly (ORPHA:220493, occasional); Joubert syndrome 1 (OMIM:213300, 1/1); Joubert syndrome with hepatic defect (ORPHA:1454, occasional); 1 more
- IPO8: VISS syndrome (OMIM:619472, 7/19)
- IREB2: neurodegeneration, early-onset, with choreoathetoid movements and microcytic anemia (OMIM:618451, 1/1)
- ITCH (itchy E3 ubiquitin protein ligase): Syndromic multisystem autoimmune disease due to Itch deficiency (ORPHA:228426, occasional); syndromic multisystem autoimmune disease due to ITCH deficiency (OMIM:613385, 1/1)
- ITPR1: spinocerebellar ataxia type 29 (OMIM:117360, 4/4); aniridia-cerebellar ataxia-intellectual disability syndrome (OMIM:206700, 2/4)
- JAG2 (jagged canonical Notch ligand 2): muscular dystrophy, limb-girdle, autosomal recessive 27 (OMIM:619566, 4/23)
- JARID2: developmental delay with variable intellectual disability and dysmorphic facies (OMIM:620098, 1/16)
- JMJD1C: 22q11.2 deletion syndrome (ORPHA:567, frequent)
- JPH1: congenital myopathy 25 (OMIM:620964, 3/3)
- KANSL1: Koolen-de Vries syndrome (OMIM:610443, 11/22)
- KAT6A: KAT6-related intellectual disability-craniofacial anomalies-cardiac defects syndrome (ORPHA:457193, frequent); autosomal dominant intellectual disability-craniofacial anomalies-cardiac defects syndrome (OMIM:616268, 2/4)
- KATNIP: Joubert syndrome 26 (OMIM:616784); Isolated Joubert syndrome (ORPHA:475, occasional)
- KBTBD13: Childhood-onset nemaline myopathy (ORPHA:171439, very rare)
- KCNA2: Non-specific early-onset epileptic encephalopathy (ORPHA:442835, occasional)
- KCNB1: Non-specific early-onset epileptic encephalopathy (ORPHA:442835, occasional)
- KCNC2 (potassium voltage-gated channel subfamily C member 2): Non-specific early-onset epileptic encephalopathy (ORPHA:442835, occasional)
- KCNH5 (potassium voltage-gated channel subfamily H member 5): Non-specific early-onset epileptic encephalopathy (ORPHA:442835, occasional)
- KCNN2 (potassium calcium-activated channel subfamily N member 2): myoclonic dystonia 34 (OMIM:619724, 1/5)
- KDM1A: palatal anomalies-widely spaced teeth-facial dysmorphism-developmental delay syndrome (OMIM:616728, 1/3)
- KDM5B: intellectual developmental disorder, autosomal recessive 65 (OMIM:618109, 1/3)
- KDM6A: Kabuki syndrome 1 (OMIM:147920, 2/18); Kabuki syndrome (ORPHA:2322, frequent)
- KDM6B (lysine demethylase 6B): neurodevelopmental disorder with coarse facies and mild distal skeletal abnormalities (OMIM:618505, 3/3)
- KIAA0586: Isolated Joubert syndrome (ORPHA:475, occasional)
- KIAA0753: Isolated Joubert syndrome (ORPHA:475, occasional)
- KIF11: Microcephaly-chorioretinopathy-lymphedema syndrome (ORPHA:2526, occasional)
- KIF21A: Congenital fibrosis of extraocular muscles (ORPHA:45358, very frequent)
- KIF5A: myoclonus, intractable, neonatal (OMIM:617235, 2/2)
- KIFBP: Goldberg-Shprintzen syndrome (OMIM:609460, 2/5); Goldberg-Shprintzen megacolon syndrome (ORPHA:66629, frequent)
- KITLG: Waardenburg syndrome type 2 (ORPHA:895, occasional)
- KLHL40 (kelch like family member 40): Severe congenital nemaline myopathy (ORPHA:171430, occasional)
- KLHL41: Typical nemaline myopathy (ORPHA:171436, occasional); Severe congenital nemaline myopathy (ORPHA:171430, occasional); Childhood-onset nemaline myopathy (ORPHA:171439, very rare)
- KMT2A: Wiedemann-Steiner syndrome (ORPHA:319182, occasional)
- KMT2B: intellectual developmental disorder, autosomal dominant 68 (OMIM:619934, 1/9)
- KMT2D: Kabuki syndrome 1 (OMIM:147920, 2/18); Kabuki syndrome (ORPHA:2322, frequent)
- KRAS: cardiofaciocutaneous syndrome 2 (OMIM:615278); cardiofaciocutaneous syndrome 1 (OMIM:115150, 13/20); Noonan syndrome (ORPHA:648, very frequent); 2 more
- LAMB2: Synaptic congenital myasthenic syndrome (ORPHA:98915, frequent)
- LETM1: Wolf-Hirschhorn syndrome (OMIM:194190, frequent); Wolf-Hirschhorn syndrome (ORPHA:280, frequent)
- LGI4: arthrogryposis multiplex congenita 1, neurogenic, with myelin defect (OMIM:617468, 1/1)
- LIG3: Mitochondrial neurogastrointestinal encephalomyopathy (ORPHA:298, frequent)
- LMNA: dilated cardiomyopathy-hypergonadotropic hypogonadism syndrome (OMIM:212112, occasional); Dilated cardiomyopathy-hypergonadotropic hypogonadism syndrome (ORPHA:2229, very frequent); Autosomal dominant Emery-Dreifuss muscular dystrophy (ORPHA:98853, occasional)
- LMOD3: Typical nemaline myopathy (ORPHA:171436, occasional); Severe congenital nemaline myopathy (ORPHA:171430, occasional)
- LMX1B: nail-patella syndrome (OMIM:161200)
- LONP1: CODAS syndrome (OMIM:600373, 4/4); CODAS syndrome (ORPHA:1458, frequent)
- LRP12: oculopharyngodistal myopathy 1 (OMIM:164310, 52/53)
- LRP4: Sclerosteosis (ORPHA:3152, frequent); Cenani-Lenz syndrome (ORPHA:3258, occasional); congenital myasthenic syndrome 17 (OMIM:616304, 1/1)
- LSM11: Aicardi-Goutières syndrome (ORPHA:51, occasional)
- LYRM7: mitochondrial complex III deficiency nuclear type 8 (OMIM:615838, 2/7)
- LZTR1: Noonan syndrome 10 (OMIM:616564, 14/16); Noonan syndrome 2 (OMIM:605275, 10/26); Noonan syndrome (ORPHA:648, very frequent)
- MAD2L2 (mitotic arrest deficient 2 like 2): Fanconi anemia (ORPHA:84, occasional)
- MAF: Ayme-Gripp syndrome (OMIM:601088)
- MAFB (MAF bZIP transcription factor B): Duane retraction syndrome (ORPHA:233, occasional)
- MAP2K1: cardiofaciocutaneous syndrome 1 (OMIM:115150, 13/20); Cardiofaciocutaneous syndrome (ORPHA:1340, frequent); Noonan syndrome 1 (OMIM:163950, 77/136)
- MAP2K2: cardiofaciocutaneous syndrome 4 (OMIM:615280, 2/2); cardiofaciocutaneous syndrome 1 (OMIM:115150, 13/20); Neurofibromatosis-Noonan syndrome (ORPHA:638, very frequent); 1 more
- MAP3K7: cardiospondylocarpofacial syndrome (OMIM:157800, 1/1)
- MAPK1: Noonan syndrome 13 (OMIM:619087, 6/7)
- MAPRE2: skin creases, congenital symmetric circumferential, 2 (OMIM:616734, 1/4)
- MARK2: autosomal dominant intellectual developmental disorder 76 (OMIM:621285, 1/28)
- MARK3: visual impairment and progressive phthisis bulbi (OMIM:618283, 1/1)
- MASP1: 3MC syndrome 1 (OMIM:257920, 9/9); 3MC syndrome (ORPHA:293843, very frequent)
- MAU2: Cornelia de Lange syndrome 7 (OMIM:621570, 3/18); Cornelia de Lange syndrome (ORPHA:199, frequent)
- MBTPS2: IFAP syndrome 1, with or without BRESHECK syndrome (OMIM:308205, 1/13)
- MDGA2: Non-specific early-onset epileptic encephalopathy (ORPHA:442835, occasional); developmental and epileptic encephalopathy 122 (OMIM:621608, 2/8)
- MECP2: Proximal Xq28 duplication syndrome (ORPHA:1762, very frequent); intellectual developmental disorder, X-linked, syndromic, Lubs type (OMIM:300260, 2/7)
- MED12: intellectual developmental disorder, X-linked, syndromic, Lujan-Fryns type (OMIM:309520, 2/7); blepharophimosis - intellectual disability syndrome, MKB type (OMIM:300895, 5/5)
- MED13L: Developmental delay-facial dysmorphism syndrome due to MED13L deficiency (ORPHA:369891, occasional)
- MED25: Basel-Vanagaite-Smirin-Yosef syndrome (ORPHA:464738, frequent); congenital cataract-microcephaly-nevus flammeus simplex-severe intellectual disability syndrome (OMIM:616449, 4/6)
- MEN1: Prolactinoma (ORPHA:2965, occasional)
- MGME1: mitochondrial DNA depletion syndrome 11 (OMIM:615084); Progressive external ophthalmoplegia-myopathy-emaciation syndrome (ORPHA:352447, frequent)
- MICU1: Proximal myopathy with extrapyramidal signs (ORPHA:401768, occasional); proximal myopathy with extrapyramidal signs (OMIM:615673, 2/15)
- MID1: Opitz GBBB syndrome (ORPHA:2745, frequent)
- MINPP1: pontocerebellar hypoplasia, type 16 (OMIM:619527, 4/8)
- MITF: Waardenburg syndrome type 2 (ORPHA:895, occasional)
- MKS1: Joubert syndrome with ocular anomaly (ORPHA:220493, occasional); Isolated Joubert syndrome (ORPHA:475, occasional); Meckel syndrome, type 1 (OMIM:249000, 1/1)
- MPV17 (mitochondrial inner membrane protein MPV17): mitochondrial DNA depletion syndrome 6 (hepatocerebral type) (OMIM:256810, 1/1)
- MRAS: Noonan syndrome 11 (OMIM:618499, 1/2); Noonan syndrome (ORPHA:648, very frequent)
- MRPS28: combined oxidative phosphorylation deficiency 47 (OMIM:618958, 1/1)
- MRPS34: combined oxidative phosphorylation deficiency 32 (OMIM:617664, 1/6)
- MT-ATP6: Isolated ATP synthase deficiency (ORPHA:254913, occasional)
- MT-ATP8: Kearns-Sayre syndrome (ORPHA:480, frequent); Isolated ATP synthase deficiency (ORPHA:254913, occasional)
- MT-ND1 (mitochondrially encoded NADH dehydrogenase 1): Isolated complex I deficiency (ORPHA:2609, very frequent)
- MT-ND2 (mitochondrially encoded NADH dehydrogenase 2): Isolated complex I deficiency (ORPHA:2609, very frequent)
- MT-ND3: Isolated complex I deficiency (ORPHA:2609, very frequent)
- MT-TL1: Kearns-Sayre syndrome (ORPHA:480, frequent); Mitochondrial DNA-related progressive external ophthalmoplegia (ORPHA:663, frequent)
- MT-TL2: Mitochondrial DNA-related progressive external ophthalmoplegia (ORPHA:663, frequent)
- MT-TN: Mitochondrial DNA-related progressive external ophthalmoplegia (ORPHA:663, frequent); mitochondrial complex IV deficiency, nuclear type 1 (OMIM:220110)
- MT-TS1: Mitochondrial DNA-related progressive external ophthalmoplegia (ORPHA:663, frequent); mitochondrial complex IV deficiency, nuclear type 1 (OMIM:220110)
- MTMR14: autosomal dominant centronuclear myopathy (OMIM:160150, 12/14); Autosomal dominant centronuclear myopathy (ORPHA:169189, frequent)
- MTRFR: Combined oxidative phosphorylation defect type 7 (ORPHA:254930, occasional); combined oxidative phosphorylation defect type 7 (OMIM:613559, 1/3)
- MTSS2: intellectual developmental disorder with ocular anomalies and distinctive facial features (OMIM:620086, 2/5)
- MTTP: Abetalipoproteinemia (ORPHA:14, very rare)
- MUSK: congenital myasthenic syndrome 4C (OMIM:608931, 1/1); congenital myasthenic syndrome 9 (OMIM:616325, 8/8); fetal akinesia deformation sequence 1 (OMIM:208150)
- MYF5: ophthalmoplegia, external, with rib and vertebral anomalies (OMIM:618155, 4/5)
- MYF6: Autosomal dominant centronuclear myopathy (ORPHA:169189, frequent)
- MYH2: myopathy, proximal, and ophthalmoplegia (OMIM:605637, 1/1)
- MYH3: Autosomal recessive multiple pterygium syndrome (ORPHA:2990, frequent); distal arthrogryposis type 2B3 (OMIM:618436); contractures, pterygia, and spondylocarpotarsal fusion syndrome 1A (OMIM:178110, 5/9); 2 more
- MYH8: trismus-pseudocamptodactyly syndrome (OMIM:158300); Trismus-pseudocamptodactyly syndrome (ORPHA:3377, occasional)
- MYL2: myopathy, myofibrillar, 12, infantile-onset, with cardiomyopathy (OMIM:619424, 1/13)
- MYMK: Carey-Fineman-Ziter syndrome 1 (OMIM:254940, 6/8); Carey-Fineman-Ziter syndrome (ORPHA:1358, very frequent)
- MYMX: Carey-Fineman-Ziter syndrome (ORPHA:1358, very frequent)
- MYO18B: Klippel-Feil anomaly-myopathy-facial dysmorphism syndrome (OMIM:616549, 2/2)
- MYO9A: myasthenic syndrome, congenital, 24, presynaptic (OMIM:618198)
- MYOD1: myopathy, congenital, with diaphragmatic defects, respiratory insufficiency, and dysmorphic facies (OMIM:618975, 1/1)
- MYPN (myopalladin): Childhood-onset nemaline myopathy (ORPHA:171439, very rare)
- NAA10: microphthalmia, syndromic 1 (OMIM:309800)
- NAA80: auroneurodental syndrome (OMIM:620830, 2/2)
- NALCN: Freeman-Sheldon syndrome (ORPHA:2053, frequent)
- NARS2: combined oxidative phosphorylation defect type 24 (OMIM:616239, 1/2)
- NAXE: NAD(P)HX epimerase deficiency (ORPHA:555407, occasional)
- NDNF: Kallmann syndrome (ORPHA:478, occasional)
- NDUFA1: Isolated complex I deficiency (ORPHA:2609, very frequent)
- NDUFA11: Isolated complex I deficiency (ORPHA:2609, very frequent)
- NDUFA6: Isolated complex I deficiency (ORPHA:2609, very frequent)
- NDUFA9 (NADH:ubiquinone oxidoreductase subunit A9): Isolated complex I deficiency (ORPHA:2609, very frequent)
- NDUFAF1: Isolated complex I deficiency (ORPHA:2609, very frequent)
- NDUFAF2: Isolated complex I deficiency (ORPHA:2609, very frequent)
- NDUFAF3: Isolated complex I deficiency (ORPHA:2609, very frequent)
- NDUFAF4: Isolated complex I deficiency (ORPHA:2609, very frequent)
- NDUFAF5: Isolated complex I deficiency (ORPHA:2609, very frequent); mitochondrial complex I deficiency, nuclear type 16 (OMIM:618238)
- NDUFAF8: Isolated complex I deficiency (ORPHA:2609, very frequent)
- NDUFB10: Isolated complex I deficiency (ORPHA:2609, very frequent)
- NDUFB11: Isolated complex I deficiency (ORPHA:2609, very frequent)
- NDUFB3: Isolated complex I deficiency (ORPHA:2609, very frequent)
- NDUFB9 (NADH:ubiquinone oxidoreductase subunit B9): Isolated complex I deficiency (ORPHA:2609, very frequent)
- NDUFS1: Isolated complex I deficiency (ORPHA:2609, very frequent); mitochondrial complex I deficiency, nuclear type 5 (OMIM:618226, 2/3)
- NDUFS2: Isolated complex I deficiency (ORPHA:2609, very frequent)
- NDUFS3: Isolated complex I deficiency (ORPHA:2609, very frequent)
- NDUFS4: mitochondrial complex I deficiency, nuclear type 1 (OMIM:252010); Isolated complex I deficiency (ORPHA:2609, very frequent)
- NDUFS6: Isolated complex I deficiency (ORPHA:2609, very frequent)
- NDUFS7: Isolated complex I deficiency (ORPHA:2609, very frequent)
- NDUFS8: Isolated complex I deficiency (ORPHA:2609, very frequent)
- NDUFV1: Isolated complex I deficiency (ORPHA:2609, very frequent); mitochondrial complex I deficiency, nuclear type 4 (OMIM:618225)
- NDUFV2: Isolated complex I deficiency (ORPHA:2609, very frequent)
- NEB: Typical nemaline myopathy (ORPHA:171436, occasional); Severe congenital nemaline myopathy (ORPHA:171430, occasional); Childhood-onset nemaline myopathy (ORPHA:171439, very rare)
- NECAP1: Non-specific early-onset epileptic encephalopathy (ORPHA:442835, occasional)
- NEFL: Charcot-Marie-Tooth disease type 2E (OMIM:607684, occasional)
- NELFA: Wolf-Hirschhorn syndrome (ORPHA:280, frequent)
- NEUROG1: cranial dysinnervation disorder, congenital, with absent corneal reflex and developmental delay (OMIM:620469, 1/2)
- NF1: neurofibromatosis-Noonan syndrome (OMIM:601321, 15/22); Neurofibromatosis-Noonan syndrome (ORPHA:638, very frequent)
- NFU1: hereditary spastic paraplegia 93 (OMIM:620938, 1/7)
- NGLY1: congenital disorder of deglycosylation 1 (OMIM:615273, 2/6)
- NIPBL: Cornelia de Lange syndrome 1 (OMIM:122470, 3/32); Cornelia de Lange syndrome (ORPHA:199, frequent)
- NOG: multiple synostoses syndrome 1 (OMIM:186500, 2/5)
- NOP56: spinocerebellar ataxia type 36 (OMIM:614153, 4/44); Spinocerebellar ataxia type 36 (ORPHA:276198, occasional)
- NOTCH2NLC: oculopharyngodistal myopathy 3 (OMIM:619473, 7/7)
- NOTCH3: lateral meningocele syndrome (OMIM:130720, 6/6); Lateral meningocele syndrome (ORPHA:2789, very frequent)
- NPHP1: Joubert syndrome with renal defect (ORPHA:220497, occasional)
- NPTX1: spinocerebellar ataxia 50 (OMIM:620158, 2/16)
- NRAS: Noonan syndrome 6 (OMIM:613224, 3/14); Noonan syndrome (ORPHA:648, very frequent)
- NSD2 (nuclear receptor binding SET domain protein 2): Wolf-Hirschhorn syndrome (OMIM:194190, frequent); Wolf-Hirschhorn syndrome (ORPHA:280, frequent)
- NTRK2: Non-specific early-onset epileptic encephalopathy (ORPHA:442835, occasional)
- NUBPL: Isolated complex I deficiency (ORPHA:2609, very frequent)
- NUS1 (NUS1 dehydrodolichyl diphosphate synthase subunit): Non-specific early-onset epileptic encephalopathy (ORPHA:442835, occasional)
- NUTM2B-AS1: Oculopharyngeal Myopathy with Leukoencephalopathy 1 (OMIM:618637, 6/6)
- NXN: Autosomal recessive Robinow syndrome (ORPHA:1507, occasional)
- ODC1: neurodevelopmental disorder with alopecia and brain abnormalities (OMIM:619075, 2/4)
- OFD1: Isolated Joubert syndrome (ORPHA:475, occasional)
- OPA1: Autosomal dominant optic atrophy, classic form (ORPHA:98673, occasional); optic atrophy with or without deafness, ophthalmoplegia, myopathy, ataxia, and neuropathy (OMIM:125250)
- P4HA2: Giant cell arteritis (ORPHA:397, occasional)
- PABPN1: oculopharyngeal muscular dystrophy 1 (OMIM:164300, 1/1); Oculopharyngeal muscular dystrophy (ORPHA:270, very frequent)
- PACS1: Schuurs-Hoeijmakers syndrome (OMIM:615009)
- PACS2: Non-specific early-onset epileptic encephalopathy (ORPHA:442835, occasional)
- PALB2: Fanconi anemia (ORPHA:84, occasional)
- PAN2: developmental delay with variable cardiac and renal congenital anomalies and dysmorphic facies (OMIM:621384, 4/4)
- PARS2 (prolyl-tRNA synthetase 2, mitochondrial): Non-specific early-onset epileptic encephalopathy (ORPHA:442835, occasional)
- PAX3: Waardenburg syndrome type 1 (ORPHA:894, occasional)
- PAX6: aniridia 1 (OMIM:106210, 6/10); WAGR syndrome (ORPHA:893, frequent); Isolated aniridia (ORPHA:250923, occasional)
- PAX7: myopathy, congenital, progressive, with scoliosis (OMIM:618578, 4/4)
- PDE4D: PDE4D haploinsufficiency syndrome (ORPHA:439822, occasional)
- PDE6D: Isolated Joubert syndrome (ORPHA:475, occasional)
- PDGFRB (platelet derived growth factor receptor beta): skeletal overgrowth-craniofacial dysmorphism-hyperelastic skin-white matter lesions syndrome (OMIM:616592, 1/2)
- PDHA1 (pyruvate dehydrogenase E1 subunit alpha 1): pyruvate dehydrogenase E1-alpha deficiency (OMIM:312170)
- PEPD: prolidase deficiency (OMIM:170100)
- PEX1: Neonatal adrenoleukodystrophy (ORPHA:44, frequent)
- PEX10: Neonatal adrenoleukodystrophy (ORPHA:44, frequent)
- PEX11B: Neonatal adrenoleukodystrophy (ORPHA:44, frequent)
- PEX12: Neonatal adrenoleukodystrophy (ORPHA:44, frequent)
- PEX13: Neonatal adrenoleukodystrophy (ORPHA:44, frequent)
- PEX14: Neonatal adrenoleukodystrophy (ORPHA:44, frequent)
- PEX16: Neonatal adrenoleukodystrophy (ORPHA:44, frequent)
- PEX19: Neonatal adrenoleukodystrophy (ORPHA:44, frequent)
- PEX2: Neonatal adrenoleukodystrophy (ORPHA:44, frequent)
- PEX26: Neonatal adrenoleukodystrophy (ORPHA:44, frequent)
- PEX3: Neonatal adrenoleukodystrophy (ORPHA:44, frequent)
- PEX5: Neonatal adrenoleukodystrophy (ORPHA:44, frequent)
- PEX6: Neonatal adrenoleukodystrophy (ORPHA:44, frequent)
- PEX7 (peroxisomal biogenesis factor 7): Adult Refsum disease (ORPHA:773, frequent); adult Refsum disease (OMIM:266500)
- PHF6: Borjeson-Forssman-Lehmann syndrome (ORPHA:127, frequent); Borjeson-Forssman-Lehmann syndrome (OMIM:301900)
- PHIP (PHIP subunit of CUL4-Ring ligase complex): PHIP-related behavioral problems-intellectual disability-obesity-dysmorphic features syndrome (ORPHA:589905, occasional)
- PHOX2A: Congenital fibrosis of extraocular muscles (ORPHA:45358, very frequent)
- PHYH: Adult Refsum disease (ORPHA:773, frequent); adult Refsum disease (OMIM:266500)
- PIBF1: Isolated Joubert syndrome (ORPHA:475, occasional)
- PIEZO2: arthrogryposis- oculomotor limitation-electroretinal anomalies syndrome (OMIM:108145, 3/3); Gordon syndrome (OMIM:114300, 5/15); Arthrogryposis-oculomotor limitation-electroretinal anomalies syndrome (ORPHA:1154, very frequent); 2 more
- PIGB: acrofrontofacionasal dysostosis 1 (OMIM:201180)
- PIGG: Wolf-Hirschhorn syndrome (ORPHA:280, frequent)
- PIGL: CHIME syndrome (ORPHA:3474, very frequent); CHIME syndrome (OMIM:280000, 4/8)
- PIGQ: developmental and epileptic encephalopathy, 77 (OMIM:618548, 1/1)
- PIK3CA: Hemifacial Myohyperplasia (OMIM:606773, 4/5)
- PIK3R2: megalencephaly-polymicrogyria-polydactyly-hydrocephalus syndrome 1 (OMIM:603387)
- PLCB4: Auriculocondylar syndrome (ORPHA:137888, occasional); auriculocondylar syndrome 2 (OMIM:614669, 3/11)
- PLEC: Epidermolysis bullosa simplex with muscular dystrophy (ORPHA:257, frequent)
- PLOD1: Ehlers-Danlos syndrome, kyphoscoliotic type 1 (OMIM:225400, 1/1)
- PLXNA1: Dworschak-Punetha neurodevelopmental syndrome (OMIM:619955, 2/7)
- PLXND1: Moebius syndrome (ORPHA:570, very frequent)
- POGZ: intellectual disability-microcephaly-strabismus-behavioral abnormalities syndrome (OMIM:616364, 7/18)
- POLG: Autosomal dominant progressive external ophthalmoplegia (ORPHA:254892, very frequent); progressive external ophthalmoplegia with mitochondrial DNA deletions, autosomal recessive 1 (OMIM:258450); Spinocerebellar ataxia with epilepsy (ORPHA:254881, frequent); 6 more
- POLG2: Autosomal dominant progressive external ophthalmoplegia (ORPHA:254892, very frequent); progressive external ophthalmoplegia with mitochondrial DNA deletions, autosomal dominant 4 (OMIM:610131)
- POLR1A: acrofacial dysostosis Cincinnati type (OMIM:616462, 5/18)
- PPIB: Autosomal dominant optic atrophy, classic form (ORPHA:98673, occasional)
- PPP1CB: Noonan syndrome-like disorder with loose anagen hair 2 (OMIM:617506, 2/9)
- PPP1R12A: genitourinary and/or brain malformation syndrome (OMIM:618820, 1/12)
- PPP2R5D: Houge-Janssens syndrome 1 (OMIM:616355, 1/11)
- PPP3CA (protein phosphatase 3 catalytic subunit alpha): Non-specific early-onset epileptic encephalopathy (ORPHA:442835, occasional)
- PRDX3: spinocerebellar ataxia, autosomal recessive 32 (OMIM:619862, 1/5)
- PREPL: myasthenic syndrome, congenital, 22 (OMIM:616224, 1/1); Hypotonia-cystinuria syndrome (ORPHA:163690, very frequent)
- PRMT7: short stature-brachydactyly-obesity-global developmental delay syndrome (OMIM:617157, 1/1)
- PROK2 (prokineticin 2): Kallmann syndrome (ORPHA:478, occasional)
- PROKR2: Kallmann syndrome (ORPHA:478, occasional)
- PRPS1: phosphoribosylpyrophosphate synthetase superactivity (OMIM:300661, 1/1)
- PRR12: neuroocular syndrome 1 (OMIM:619539, 2/3)
- PSAP: Gaucher disease due to saposin C deficiency (OMIM:610539, 1/1)
- PSMD12: 17q24.2 microdeletion syndrome (ORPHA:529962, frequent)
- PTH1R (parathyroid hormone 1 receptor): metaphyseal chondrodysplasia, Jansen type (OMIM:156400, 6/6)
- PTPN11: Noonan syndrome with multiple lentigines (ORPHA:500, frequent); Noonan syndrome (ORPHA:648, very frequent); LEOPARD syndrome 1 (OMIM:151100, 8/9); 1 more
- PTPN22: Giant cell arteritis (ORPHA:397, occasional)
- PTS: 6-pyruvoyl-tetrahydropterin synthase deficiency (ORPHA:13, occasional)
- PUM1: neurodevelopmental disorder with motor abnormalities, seizures, and facial dysmorphism (OMIM:620719, 3/5)
- PURA (purine rich element binding protein A): Severe neonatal hypotonia-seizures-encephalopathy syndrome due to 5q31.3 microdeletion (ORPHA:314655, frequent)
- PYROXD1: myofibrillar myopathy 8 (OMIM:617258, 3/9)
- QRICH1: Ververi-Brady syndrome 1 (OMIM:617982, 1/3)
- RAB3GAP1: Warburg micro syndrome 1 (OMIM:600118)
- RAD21: Cornelia de Lange syndrome (ORPHA:199, frequent)
- RAD51: Fanconi anemia (ORPHA:84, occasional)
- RAD51C: Fanconi anemia (ORPHA:84, occasional)
- RAF1 (Raf-1 proto-oncogene, serine/threonine kinase): Noonan syndrome with multiple lentigines (ORPHA:500, frequent); Noonan syndrome (ORPHA:648, very frequent); Noonan syndrome 5 (OMIM:611553, 20/23)
- RALA (RAS like proto-oncogene A): Hiatt-Neu-Cooper neurodevelopmental syndrome (OMIM:619311)
- RAPSN: congenital myasthenic syndrome 11 (OMIM:616326, 4/4)
- RASA2: Noonan syndrome (ORPHA:648, very frequent)
- RB1: Monosomy 13q14 syndrome (ORPHA:1587, frequent)
- RBCK1: polyglucosan body myopathy 1 with or without immunodeficiency (OMIM:615895, occasional)
